Organism: Homo sapiens
Source: miEAA, miRTarBase mature

microRNAs (22):
- hsa-miR-103a-3p
- hsa-miR-1296-5p
- hsa-miR-15b-5p
- hsa-miR-26b-5p
- hsa-miR-346
- hsa-miR-370-3p
- hsa-miR-4275
- hsa-miR-4288
- hsa-miR-4639-5p
- hsa-miR-4666a-5p
- hsa-miR-4786-5p
- hsa-miR-593-3p
- hsa-miR-626
- hsa-miR-632
- hsa-miR-654-3p
- hsa-miR-6818-3p
- hsa-miR-6876-3p
- hsa-miR-6885-3p
- hsa-miR-6893-3p
- hsa-miR-6895-3p
- hsa-miR-7151-5p
- hsa-miR-769-5p

microRNA set: IFNGR2
